large fontanelles
Mus musculus, Mouse Genome Informatics, Mammalian Phenotype annotations of single-gene genotypes

an abnormally increased size of one or more fontanelles for age-related norms, generally resulting from delayed or incomplete fontanelle closure

Identifier: MP:0030388
Synonyms: enlarged fontanelle; enlarged fontanelles; enlarged fontanels; large fontanel; large fontanelle; large fontanels
Parent terms: is a abnormal fontanelle morphology
Child terms with annotated genes: large anterior fontanelle (9); large posterior fontanelle (3)

Genes whose perturbation gives this phenotype (6):
- Atf4 (activating transcription factor 4): Atf4<tm1Tow>/Atf4<tm1Tow> PMID:15109498
- Thra (thyroid hormone receptor alpha): Thra<tm1Syc>/Thra<+> PMID:16051666
- Rps6ka3 (ribosomal protein S6 kinase A3): Rps6ka3<tm1.1Kry>/Rps6ka3<tm1.1Kry> PMID:15109498; Rps6ka3<tm1.1Kry>/Rps6ka3<+> PMID:15109498; Rps6ka3<tm1.1Kry>/Y PMID:15109498
- Sik3 (SIK family kinase 3): Sik3<tm1Htake>/Sik3<tm1Htake> PMID:22318228
- Tgfb2 (transforming growth factor, beta 2): Tgfb2<tm1Doe>/Tgfb2<tm1Doe> PMID:9217007
- Ctsk (cathepsin K): Ctsk<tm1Ypl>/Ctsk<tm1Ypl> PMID:17210673

Further genes annotated to more specific terms (11):
- Sh3pxd2b (SH3 and PX domains 2B)
- Itgb1bp1 (integrin beta 1 binding protein 1)
- Bnc2 (basonuclin zinc finger protein 2)
- Dnmt3b (DNA methyltransferase 3B)
- Msx1 (msh homeobox 1)
- Pmm2 (phosphomannomutase 2)
- Ibsp (integrin binding sialoprotein)
- Crebbp (CREB binding protein)
- sho (shorthead)
- Dlx5 (distal-less homeobox 5)
- Runx2 (runt related transcription factor 2)
